Organism: Mus musculus
Source: miEAA, miRBase Seed family mature

microRNAs (1):
mmu-miR-7232-5p

microRNA set: ACAUGGA
